microRNA set: membrane depolarization during SA node cell action potential (GO:0086046)
Species: Mus musculus
Database: miEAA, GO Annotations indirect mature

microRNAs (3):
mmu-miR-5119, mmu-miR-3071-5p, mmu-miR-216a-5p
